Chromosome 1p36 Deletion Syndrome
Homo sapiens, DisGeNET, curated associations

UMLS: C1842870
Class: Disease or Syndrome

Associated genes (5):
- KCNAB2 (potassium voltage-gated channel subfamily A regulatory beta subunit 2): score 0.52; ORPHANET; 2 papers
- SKI (SKI proto-oncogene): score 0.32; ORPHANET; 2 papers
- PRDM16 (PR/SET domain 16): score 0.32; ORPHANET; 1 papers
- RERE (arginine-glutamic acid dipeptide repeats): score 0.31; ORPHANET; 1 papers
- GABRD (gamma-aminobutyric acid type A receptor subunit delta): score 0.30; ORPHANET; 1 papers
